iModulon: R7 mutant iModulon
Species: Acinetobacter baumannii AB5075
Database: iModulonDB, dataset precise139
Regulator: AbaM
Function: iModulon capturing the loss of the p1AB5075 plasmid
Category: Plasmid
Overlap with the known regulon: precision 17%, recall 14%
Method: independent component analysis of an RNA expression compendium
Expression variance explained: 1.20%

Member genes:
- ABUW_4004: hypothetical protein [Function unknown]
- ABUW_4005: hypothetical protein
- ABUW_4006: hypothetical protein
- ABUW_4007: hypothetical protein
- ABUW_4008: hypothetical protein
- ABUW_4009: hypothetical protein
- ABUW_4010: hypothetical protein
- ABUW_4011: hypothetical protein
- ABUW_4012: Thermonuclease protein [Replication, recombination and repair]
- ABUW_4013: Putative DNA binding protein [Function unknown]
- ABUW_4014: hypothetical protein
- ABUW_4015: hypothetical protein
- ABUW_4016: hypothetical protein
- ABUW_4017: hypothetical protein
- ABUW_4019: hypothetical protein
- ABUW_4020: hypothetical protein
- ABUW_4023: Protein incC [Cell cycle control, cell division, chromosome partitioning]
- ABUW_4024: Transcriptional repressor protein [Transcription]
- ABUW_4025: hypothetical protein
- ABUW_4026: hypothetical protein
- ABUW_4037: DNA-binding protein [Transcription]
- ABUW_4038: hypothetical protein [Function unknown]
- ABUW_4039: hypothetical protein
- ABUW_4040: hypothetical protein
- ABUW_4041: hypothetical protein
- ABUW_4042: hypothetical protein
- ABUW_4045: hypothetical protein
- ABUW_4047: hypothetical protein [Transcription]
- sul1 (ABUW_4048): dihydropteroate synthase [Coenzyme transport and metabolism]
- qacEdelta1 (ABUW_4049): cation/cationic drug membrane transport protein [Inorganic ion transport and metabolism]
- ABUW_4050: dihydrofolate reductase [Coenzyme transport and metabolism]
- ABUW_4052: bla(GES-14) [Defense mechanisms]
- cmlA (ABUW_4059): Chloramphenicol resistance protein [Amino acid transport and metabolism]
- aadB (ABUW_4060): 2'-aminoglycoside nucleotidyltransferase AadB [Function unknown]
- ABUW_4064: hypothetical protein
- ABUW_4066: hypothetical protein
- ABUW_4067: hypothetical protein
- ABUW_4068: hypothetical protein
- ABUW_4070: hypothetical protein
- ABUW_4071: hypothetical protein
- ABUW_4073: hypothetical protein
- trwC (ABUW_4076): TrwC protein [Replication, recombination and repair]
- ABUW_4077: hypothetical protein
- ABUW_4078: hypothetical protein
- ABUW_4084: hypothetical protein
- ABUW_4086: Transposase [Replication, recombination and repair]
- ABUW_4087: hypothetical protein [Translation, ribosomal structure and biogenesis]
- ABUW_4089: Transposase [Replication, recombination and repair]
- res (ABUW_4092): resolvase [Replication, recombination and repair]
- ABUW_4097: hypothetical protein
- traL (ABUW_4098): TraL [Function unknown]
- traN (ABUW_4111): Mating pair stabilization TraN precursor [Function unknown]
- traF (ABUW_4112): conjugal transfer protein TraF [Energy production and conversion]
- ABUW_4116: Lytic transglycosylase catalytic [Function unknown]
- ABUW_4117: hypothetical protein
- ABUW_4118: RumB [Replication, recombination and repair]
- ABUW_4120: hypothetical protein
- ABUW_4121: hypothetical protein
- ABUW_4122: hypothetical protein
